Organism: Homo sapiens
Source: miEAA, GO Annotations indirect mature

microRNAs (1):
- hsa-miR-1-3p

microRNA set: epinephrine biosynthetic process (GO:0042418)
